transcription preinitiation complex assembly
Canis lupus familiaris, Gene Ontology annotations

The formation of a large multiprotein-DNA complex that self-assembles on gene promoter through the sequential recruitment of the general initiation factors that compose the preinitiation complex (PIC). The PIC engages the RNA polymerase on its DNA template strand and sparks polymerization of the first few RNA nucleotides.

Identifier: GO:0070897
Synonyms: DNA-dependent transcriptional preinitiation complex assembly; DNA-templated transcriptional preinitiation complex assembly
Parent terms: is a protein-DNA complex assembly; part of DNA-templated transcription initiation
Child terms with annotated genes: RNA polymerase I preinitiation complex assembly (5); RNA polymerase II preinitiation complex assembly (24); RNA polymerase III preinitiation complex assembly (1)
Aspect: biological process
Evidence codes: IEA electronic annotation

Genes annotated directly: involved in, IEA (4):
- BRF1 (BRF1 RNA polymerase III transcription initiation factor subunit)
- BRF2 (BRF2 RNA polymerase III transcription initiation factor subunit)
- GTF2B (general transcription factor IIB)
- NFKBIZ (NFKB inhibitor zeta)

Further genes annotated to more specific terms (28):
A0A8I3N4M9, A0A8I3NBW8, A0A8I3PF49, A0A8I3RYZ5, A0A8I3RZF2, BDP1, DR1, ESR1, GTF2E1, GTF2E2, SMARCB1, TAF1, TAF10, TAF11, TAF12, TAF1B, TAF1C, TAF2, TAF3, TAF4, TAF5, TAF6, TAF6L, TAF7, TAF7L,
TAF8, TAF9, TBP
